Compound: PEXIDARTINIB
Species: Homo sapiens
Database: DGIdb

Targets (11):
- NF1 (neurofibromin 1): CGI
- CSF3R (colony stimulating factor 3 receptor): TTD
- FLT3 (fms related receptor tyrosine kinase 3): inhibitor; CIViC, CancerCommons, ChEMBL, GuideToPharmacology, JAX-CKB, MyCancerGenome
- CSF1 (colony stimulating factor 1): CIViC
- FLT1 (fms related receptor tyrosine kinase 1): inhibitor; GuideToPharmacology
- CSF1R (colony stimulating factor 1 receptor): inhibitor; CIViC, CancerCommons, ChEMBL, GuideToPharmacology, MyCancerGenome
- LCK (LCK proto-oncogene, Src family tyrosine kinase): inhibitor; GuideToPharmacology
- KDR (kinase insert domain receptor): inhibitor; GuideToPharmacology
- KIT (KIT proto-oncogene, receptor tyrosine kinase): inhibitor; CancerCommons, ChEMBL, GuideToPharmacology, JAX-CKB, MyCancerGenome, TTD
- CDK19 (cyclin dependent kinase 19): inhibitor; GuideToPharmacology
- NTRK3 (neurotrophic receptor tyrosine kinase 3): inhibitor; GuideToPharmacology
